Organism: Homo sapiens
Source: Harmonizome dataset Pathway Commons Protein-Protein Interactions
Set type: interacting protein
Association: protein-protein associations from low-throughput or high-throughput protein-protein interaction data
Measurement: association by data aggregation

Genes (2):
- APP (amyloid beta precursor protein)
- IKBKG (inhibitor of nuclear factor kappa B kinase regulatory subunit gamma)

Gene set: MYL5
myosin, light chain 5, regulatory. This gene encodes one of the myosin light chains, a component of the hexameric ATPase cellular motor protein myosin. Myosin is composed of two heavy chains, two nonphosphorylatable alkali light chains, and two phosphorylatable regulatory light chains. This gene product, one of the regulatory light chains, is expressed in fetal muscle and in adult retina, cerebellum, and basal ganglia. [provided by RefSeq, Jul 2008] (NCBI Entrez Gene Database, 4636)
Link: http://www.ncbi.nlm.nih.gov/gene/4636
